Disease: tracheal disease
Species: Mus musculus
Database: Alliance of Genome Resources disease annotations
Description: Diseases involving the TRACHEA.
Identifier: DOID:3225
Synonyms: tracheal diseases; tracheal disorder
Parent terms: is a respiratory system disease; is a upper respiratory tract disease
Child terms with annotated genes: tracheal stenosis (3); Tracheoesophageal Fistula (16)
Evidence codes: IEA electronic annotation

Associated genes (2):
- Bmp4 (bone morphogenetic protein 4): marker via orthology, IEA based on Bmp4 (Rno)
- Fgfr2 (fibroblast growth factor receptor 2): marker via orthology, IEA based on Fgfr2 (Rno)

Further genes annotated to more specific terms (19):
Dync2h1, Shh, Mirc1, Drd1, Ift172, Tbc1d32, Mycs, Zic3, Tgfb1, Qsox1, Mycn, Fn1, Nog, Gli2, Mims1, Ctnna3, Cplane2, Hnf1b, Pcsk5
